Gene list: chromosome organization (GO:0051276)
Species: Danio rerio
Database: FishEnrichr library GO Biological Process GeneRIF Predicted zscore
Set type: genes predicted for the term from their co-expression with genes already linked to it

Genes (59):
atp1a2a, atp2a1, cad, cap2, cav3, cavin4b, cc2d2a, chd7, chrnd, col4a6, ctbp1, ctcf, ctnnb1, ctnnb2, dag1, dcaf7, dld, dtnba, duox, eomesa, ewsr1a, frem3, gas7a, gli1, gli2b,
grnb, hcfc1b, hoxb1a, hsp90aa1.2, igf2bp1, klf8, lama1, ldb3a, llgl1, mef2ca, meis3, mib1, mybpc2b, myf6, myh10, mylpfa, nes, ngs, pax3b, plcg1, ppfia1, prpf8, rad21a, rapsn, rbm24b,
sec23a, smad5, smarca4a, smyd1a, smyd1b, smyhc1, stac3, tnnt3a, vangl2
